Transcription factor: BARHL1 (BarH like homeobox 1)
Species: Homo sapiens
Database: TFLink, small- and large-scale evidence

Targets (1136):
INCENP, USP38, SRRD, DNAAF10, TCP1, BRK1, CERS6, CEP83, MRPL2, TSTD2, RANGAP1, PEX1, ZNFX1, C2orf92, CNOT8, SEPHS2, RPS8, KLC4, SLC35E3, DHX33, PRKCSH, HSPA9, LMO7, PCBP4, ZKSCAN8,
TBC1D16, HACD3, MRPL18, PCIF1, C5orf15, LMTK2, TBCE, STARD9, EEF1E1-BLOC1S5, MRPL4, MRPL36, MAP4K1, RANBP2, DDIT4, RNF10, GMPPB, CLPX, DNMT1, CCT6A, ZFYVE26, SLC25A1, PLEKHA8, GTF2H4, RPUSD4, LRRC57,
PSME3, ABHD14B, TRIM23, SRRM5, H2BC4, DVL2, IMP4, SERPINB5, CNOT9, DHCR7, FAN1, FBF1, COASY, PAFAH1B1, SLC38A1, RPL31, FADS1, PAFAH1B3, CLCN3, KIAA0319L, RASSF1, CCT8, KDM3A, PIERCE2, ZNF23,
ANXA2, EFHC1, AHCTF1, LRP10, MED7, DZANK1, OSBPL8, SELENOW, VIPAS39, CSNK1G1, MYPOP, MRPL55, ITGA3, GTF2B, RPL18, HEXIM1, HTD2, ANAPC2, BLOC1S1, ZNF250, RCC1, FCF1, DNTTIP1, CPEB3, ZNRD2,
ASB6, TRUB1, GUK1, PPP1R14B, COX18, CDCA5, MGST1, RAD17, CALM2, NUP155, WWC1, NCAPH2, RPAP2, RPS27L, DTX4, AKT1S1, CFDP1, CCNI, HRAS, ACYP2, EBAG9, LYSET, TMEM248, SERP1, EEPD1,
NCKAP5L, LAPTM4A, MGRN1, EIF3E, CENPL, THAP6, ZNF770, WDR6, ZNF212, PRPF4, CYTH2, NFU1, GSK3A, GFER, MLH1, FAM135A, LNPEP, DBF4, ATOSA, CLRN3, NMRAL1, RPL14, ACAT2, MAN2A1, NCBP2,
EPM2AIP1, TM2D1, MSL2, BOD1, CLNS1A, TRMT5, CUEDC2, APTX, FTO, PTMA, STX18, UBE2B, MRM3, WDR53, PNPLA6, FAM76B, TFIP11, PSD, TMOD3, ZNF688, CMPK1, CALM1, NFKB2, CCNB1, PPP2R3C,
COX7A2L, BLOC1S5, CYB5D1, RPP14, TMEM160, AREL1, ESR2, NTMT1, USP36, DOLK, LMBRD2, AK6, ZCWPW1, LARP7, BLOC1S4, MIB2, L3MBTL2, ZSCAN2, CDK13, ICE1, ELOB, KPNB1, RPS7, POFUT4, RHBG,
GOLM2, IQGAP2, NUP42, TMCC3, LRRC28, NDC1, RABGAP1L, CDK11B, EMC2, BAP1, BRMS1, TBCK, ZNF384, RCE1, VARS2, DSE, MTRFR, FHIT, CKS1B, PON3, TRMT10C, KLHL12, UBXN4, TICRR, CNTD1,
PFAS, MAP3K11, NFKBIZ, NIPBL, ARL6IP6, ARL4A, ZBTB48, ARL14EP, DHFR, KDM5A, HMOX2, RCCD1, ZNF213, TM9SF4, L3HYPDH, LRRC40, MBNL1, VPS4B, MON1A, BRD10, NABP2, FNBP4, GDPGP1, XPOT, IGSF23,
KNTC1, NEK1, KANSL1, NUBP2, EID2, CNTRL, FANCD2, DUT, ZNF689, MIA3, MRPS22, CENPQ, ERCC5, FTSJ1, GUF1, TMEM52, BLOC1S5-TXNDC5, TTC1, TADA1, SLC71A2, ENDOV, MTG2, NAGK, UQCC5, VRK3,
POLR2K, XRCC1, ZNF2, WDCP, SOCS4, DMTF1, VMA22, FXR1, GPAM, STAT1, CALM3, BFSP1, PLAA, UBXN1, CCDC191, ARMH4, NDUFV3, IDI1, SCAND1, RAB11B, NAF1, FAM228B, BBS9, PRR4, KIF3A,
IBTK, IQGAP1, INTS13, ARMC1, SKA3, HEMK1, MOSPD3, TTC9C, NT5C, PRDM1, SEH1L, TRIM52, RBM34, BUB1B, PTPN11, RNF14, RPS18, TTPAL, ADPGK, SH3D19, TAF9, HIBADH, TUBGCP3, CFAP61, UIMC1,
EIF2B4, CREM, EMG1, CPEB4, BNIP3L, TMEM91, MMAB, OSBPL1A, SYPL1, SLC38A9, ARHGAP32, ZNF398, ITGA7, WDR4, ABHD2, CSRNP2, URB1, ZNF589, EXOSC1, MAPKAPK3, TBL2, THUMPD1, SDCBP2, MFN1, MTMR9,
SOS1, WASL, PHAX, RPS13, ZNF692, TNKS, HSP90B1, POLR3F, NUP188, SHC1, CHEK1, MAPDA, SDC1, PAFAH1B2, ZFHX2, DXO, MTTP, SAP30BP, RSL24D1, WHR1, NFE2L2, C2orf76, SSNA1, TMED10, SPG21,
TTLL5, UBC, C1orf21, GAN, SMU1, EIF2AK4, H2BC15, PIKFYVE, C6orf120, COX15, DDX46, PIK3C2A, RABIF, DRC3, RLF, IRF6, MECR, CNOT1, ZSCAN5A, HACL1, TOB2, EIF2S1, TXN2, YIPF7, GTF3C2,
CGGBP1, GOLGA1, FDXR, AGR2, KIF18B, ODAD3, IRF2, HOXA6, SLC3A2, PPIH, DDX24, PWP1, ZNF561, PTPRO, SLC33A1, CRAT, HBP1, LTBP4, EEF1B2, SRSF9, TSPYL1, SUPT3H, MTIF3, CHRAC1, ZFAND1,
IFRD1, GEMIN5, KCTD7, SKIDA1, RPL12, ZFPL1, NAA38, REG4, NHLRC3, NOP16, MRPS12, IFRD2, NUP153, SAE1, ZBED3, TUBGCP6, ODR4, JMJD6, ABT1, SNTB2, TAF6L, CSNK1A1, ASIC1, STK11IP, EXOSC9,
RILP, FTSJ3, PTPA, CCNT2, TENT4A, BTF3, TOMM40, ISY1, TAX1BP1, KIAA1958, CD2BP2, MED27, MZT2A, RABGEF1, RPGRIP1L, UQCC6, USP53, NCBP1, ATP8A1, CENPS-CORT, USP21, ST3GAL2, WDR5B, MROH8, RPL24,
ZFAND2A, HECTD1, CCDC86, CRIPT, LUC7L2, CNBD2, APOLD1, FSIP1, TOP1, PPP1R12B, TTI1, MLLT3, CDC26, SLC35B1, EGR1, GOT1, TAF1D, PPP1R11, FAU, BCLAF1, BIN3, ABHD14A-ACY1, GABPB1, ZNF576, SRSF11,
CLCN6, AP3M1, ZGRF1, EIF4A1, MAP3K8, UBE2D3, PPIC, FBXL19, SLC16A13, RACGAP1, SENP1, IFI27L1, LSM8, ARHGEF37, C15orf61, SLC25A40, EHBP1L1, SLC38A6, PHF7, CASP6, SCARB2, PPHLN1, MRPS7, PCNX3, YTHDF3,
JKAMP, SPPL3, RMDN1, NRAS, ARID4A, RPS15A, PPWD1, AIMP1, PNO1, C1D, PPIL3, KIAA1143, FAHD2A, NOP9, EEF1E1, RGS2, KCTD21, NPRL2, NT5C3A, TPR, ZNF721, PDE4D, TIAL1, THNSL1, GGA3,
MEPCE, TRIM41, SCAF1, TRAPPC13, SDR39U1, MIF4GD, GSAP, MED6, THRAP3, ZNF33B, TP53RK, CORO2A, FKBP14, RUSC1, FADD, ZC3H3, DHX57, HDDC2, SYK, CREBL2, ERP29, POP4, COL17A1, AAMP, SNX30,
CHP1, SUDS3, PLS1, PHKG2, ERG28, FZR1, EIF3B, DPY19L4, CISH, TRABD2A, GNL3, GATC, TREX1, COMMD3, MLEC, TPD52L2, NDUFAF1, RIOK1, SH3BP5L, HMGCR, DENR, HPS4, ADAM15, NUP205, ESRP2,
ADAR, ZNF181, COX6A1, UQCR10, CHLSN, TMUB2, TMC5, ATP6V1D, STARD10, CENPS, EIF2S2, MRPL27, USP37, TAS2R14, RPS6KB2, CCDC124, SLC27A5, SHLD3, SIRAL1, NDUFB2, POLG2, UBE2V1, RHNO1, CCNA2, UEVLD,
EIF1AY, SRSF1, DYNLT1, NEDD9, RBM47, TRIM56, YTHDC1, ERP44, ZNF143, CNOT7, NIP7, OTUB1, BRCA1, XPO1, RFC1, ASNSD1, TBC1D17, BZW1, GZF1, STARD3NL, SGF29, RPL7L1, BTN3A2, KLHDC10, SFSWAP,
UMAD1, ORC2, POLR2H, DHX40, PPIP5K2, CRNKL1, TMEM116, PIGG, NUP214, IRGQ, IFNAR1, HAUS2, ATAD3B, RBM42, DDX51, ARPC5L, ANLN, RPL34, SPTLC1, TLCD1, TRMT10A, BAZ2B, ZCCHC8, CDCA7L, SNRPE,
TMCC1, PPOX, CEP57, BRPF1, CYP2S1, ATP5MJ, SAMTOR, RPL29, TMA7, NOLC1, DNAJC2, SF3B6, PLAC8, ZMAT2, SNX17, ARFGAP2, EBNA1BP2, MARCHF3, RPN2, CAGE1, ARMC10, ALOXE3, ROCK1, THTPA, CRKL,
CETN3, ALDH1A2, RBM48, PRPF40A, EIF3K, SLC4A2, MZF1, VPS37A, LARP4, TPK1, SPATS2, BRAF, NEK8, PCBP2, NOD1, YIPF3, ILF3, FOXM1, SRCAP, RFX2, CYB561D2, NUCB2, MACC1, SDAD1, RANBP1,
SH3RF2, MTHFR, DNAJB12, PUM3, NR2F2, DHRS1, ADAT1, TOMM20, NARS2, SPG7, MTHFS, IK, SMNDC1, POLR1C, NOL11, PRORP, EEF1A1, COX5B, CATSPERD, PNKD, RPA3, USP20, ZHX1-C8orf76, LARS2, NANS,
SPNS1, WDR83OS, NOC4L, HM13, FBXL18, SCAF11, COG2, SNX11, MAGOHB, DIP2A, RHOF, ADK, CDK5, MRPL1, SLC50A1, VPS28, TAF13, LRP6, ESYT1, SPSB3, PSD3, ZNF44, CYREN, IFT74, SLC9A1,
DNAJC7, ZDHHC16, CHMP4B, NCDN, MAP3K5, PARP4, RPS20, ZMAT5, CENPK, VDAC3, PRMT5, PRPF6, BRD2, DBI, LONP1, LRRC56, GRIPAP1, C9orf78, MRPL49, PIGC, TBX3, SNX8, SEPSECS, GANAB, YTHDC2,
PPAN, ATG7, ETFA, ZNF394, SOX7, EML4, SERF2, CCDC78, ZNF200, TMEM167B, ZBTB4, ZC3H10, MMACHC, HDGF, TMEM9B, MAGOH, PMF1, MORN4, HAGHL, SH2D7, NUTF2, NPHP1, LLGL2, PARP3, CERCAM,
SPATA7, LMF2, C1orf105, INKA1, DCAF11, TARS1, ZFP62, RIMKLB, AP1G1, PHB2, CDK5RAP1, HAUS5, BDP1, ZNF460, NIF3L1, EFCAB5, YJU2B, METTL23, H4C1, ZNF26, SPHK2, OSBPL11, GCNT3, SETD3, LDHA,
DYNLL1, EPRS1, PPP2R3B, PBRM1, MRPL44, LRSAM1, USO1, HAVCR2, NDUFA2, MARCHF5, DDX47, ZNHIT3, ZNF473, EPHB4, POLR2A, USP14, TAF10, KCMF1, POLG, PKIB, OTUD6B, ENKUR, DDX55, TXNDC11, CCDC7,
TMEM267, STMP1, RHEB, HERPUD2, RNF7, COA3, EXD1, PIK3R4, WDR74, TRIM37, NIPA2, ZNF774, DKK1, CFAP57, MSH3, BORCS5, PDE7A, ISCA1, POC5, WDR83, TASOR2, TUFM, TRIAP1, ORMDL3, PKM,
CDK11A, COQ7, POM121, ZCRB1, EME1, DECR1, ANKRD37, DSTN, GIN1, RAB8B, TSEN2, TULP3, WDR27, RPL6, COX20, ZNF687, PROSER1, FBXL13, ODAD1, REX1BD, SLC9B1, H2AC11, MVK, CRB3, LTBP3,
CACTIN, PSMF1, KPTN, P3H2, NUDT3, TMEM69, COX10, ATAD1, ATG4C, RPLP0, AP2A1, QTRT1, FBXO45, WFDC3, BAP18, CCDC163, LYRM7, RPL35, KLHL7, SIPA1L1, PSAP, H2AX, EPS8, WDR37, GPN2,
PIGO, RASGEF1B, PSTK, MAP4, EIF3J, PSMC2, ZNF654, RAD18, TOM1L2, E2F6, RPIA, RRP9, NEMF, SKP2, RAVER1, INO80E, NCBP2AS2, CSRP2, FAAP100, UBAP2, DMXL1, POLR2E, CEP350, PSPH, SSBP1,
ABCB8, NAGA, FAM161A, HELLS, GNL2, STIM2, RECQL5, CAPS2, NUBPL, AKAP3, HBS1L, ATP5F1A, PIGT, IFT172, MDN1, EMC7, KHSRP, SEC22C, PINX1, RNF216, PCOLCE, LRP2BP, CUL5, YWHAH, ZNF514,
HIGD2A, WDHD1, CCDC51, HNRNPUL2-BSCL2, PGBD4, G3BP1, PCDH1, STYK1, ZHX1, COPS8, EIF2A, TMEM101, ATRIP, LRIG2, SLC24A1, CRELD1, ACP6, MRPL57, MUL1, BECN1, POLDIP3, VPS52, SPRY4, CFAP410, NDUFS1,
BCAS3, RAD51, LIN54, MET, MMUT, EIF1, TRMT2A, STK40, PSMD13, CA11, RCHY1, GRPEL2, CCPG1, ASDURF, HNRNPUL2, AIRIM, G3BP2, MPHOSPH9, KIF15, HIBCH, PIGU, PCCB, RRM1, PSMB6, TNIP1,
PLK2, SIRT3, AFF1, PPIG, HIRIP3, TSLIG3B, DNAJB1, FBXO16, ABCF2, MOK, USP35, PFKM, GLOD4, INKA2, ARAP1, MATCAP2, MAML3, YEATS4, COQ5, COG8, PAXIP1, PABIR1, MORN2, RPL39L, PEAK1,
CAAP1, PCBP1, ACTB, LDB1, NFYC, QTRT2, INTS14, SEC11C, TMEM128, H2AC6, RPRD1B, DGLUCY, KDM1A, CCNK, PARP2, VPS33A, DGKA, PSMC5, NAA40, CYB561D1, BCL10, DLST, EIF2D, RBM22, BCAR3,
PRPF40B, TBC1D19, SH2B1, RNASEH1, LYSMD3, CDKN1B, IDE, RRP15, METTL14, MBD1, SOD2, SARS2, ZNF669, CLEC16A, ABI2, LRFN4, GTPBP3, ASAH2B, HMG20A, USP54, AHSA1, CDKL3, PRH1, TTC23, ESD,
PTPRA, JAK2, DFFA, SLC35F5, ELAC2, COPZ1, CWC25, WWTR1, TMEM144, B9D2, YWHAE
